# GOCC_FIBRILLAR_CENTER

Organism: Homo sapiens
Source: MSigDB 2026.2.Hs, GO cellular component

fibrillar center

Members (108):
AFF4 AKNA APEX2 ATF6 BCL9L BNC2 BTBD10 CAMK4 CASP6 CDCA7L CDK7 CEMIP CHCHD1 CNTNAP5 COIL CSNK2B DCAF1 DEAF1 DEPDC1 DKC1 DSN1 EEF1D EIF3L EN2 ESRRA
EXOSC8 FBL FBLL1 FKBP6 FOXA1 FOXJ2 FOXL2NB GAR1 GTF3C3 HEATR1 HOXB5 INO80C IP6K1 IP6K2 KDM4A KLF6 KMT5B LEO1 METTL5 MLLT1 MUS81 NFIB NFIC NFKBIE NHEJ1
NOLC1 NONO NOP53 NOP56 NOP58 NR4A1 NUAK1 ORC6 PAF1 PAK6 PARP1 PLRG1 POLR1A POLR1B POLR1C POLR1E POLR1F POLR1G POLR1H POLR2F POLR2K PPARA PSPC1 RAE1 RGS22
RNMT RPL21 SAP30L SESN1 SMAD7 SMARCA4 SMARCA5 SMARCB1 SMUG1 STAG2 STOX1 TAF1C TAF4B TAX1BP3 TCOF1 THYN1 TIAM2 TOP1 TRAF4 TRIM41 TTF1 UBE2N UBTF URB1 USP44
UTP15 UTP4 WDR33 WDR43 YY1 ZNF112 ZNF174 ZNF385B

Exact source: GO:0001650
